# L-cysteine:2-oxoglutarate transaminase activity

Organism: Arabidopsis thaliana
Source: Gene Ontology annotations
Aspect: molecular function
Evidence codes: IBA biological aspect of ancestor

Catalysis of the reaction: L-cysteine + 2-oxoglutarate = 2-oxo-3-sulfanylpropanoate + L-glutamate.

Genes annotated directly (1):
- NEET (2 iron, 2 sulfur cluster binding protein): enables, IBA

Identifier: GO:0047801
Synonyms: cysteine transaminase activity; L-cysteine:2-oxoglutarate aminotransferase activity
Parent terms: is a amino acid transaminase activity
